Compound: PF-956980
Species: Homo sapiens
Database: DGIdb

Targets (4):
- JAK1 (Janus kinase 1): inhibitor; GuideToPharmacology
- TYK2 (tyrosine kinase 2): inhibitor; GuideToPharmacology
- JAK2 (Janus kinase 2): inhibitor; GuideToPharmacology
- JAK3 (Janus kinase 3): inhibitor; GuideToPharmacology
